Gene list: organelle membrane fusion (GO:0090174)
Species: Caenorhabditis elegans
Database: WormEnrichr library GO Biological Process AutoRIF Predicted zscore
Set type: genes predicted for the term from their co-expression with genes already linked to it

Genes (200):
T12A7.2, ZK265.7, lgc-50, F32B5.7, DH11.5, glt-4, aex-3, F10E7.9, tub-2, unc-2, unc-77, lfi-1, par-1, unc-14, unc-53, pde-4, amt-3, dop-5, tbc-8, jac-1, W05H12.1, Y43F8C.3, Y64G10A.7, qui-1, pll-1,
zoo-1, tpa-1, rpy-1, cest-19, unc-26, twk-39, K09F5.6, F54C9.7, lgc-56, nsf-1, unc-1, egl-8, ptp-1, pde-3, gbb-2, F21D12.3, unc-41, egl-2, nca-2, unc-79, clip-1, rab-3, C34F6.10, eat-4, unc-18,
gfrl-1, unc-13, bug-1, H11E01.3, abts-3, ptl-1, hif-1, unc-64, zag-1, cab-1, xbx-5, rimb-1, dgk-1, unc-33, frm-8, dgk-5, ccb-1, che-3, twk-2, jnk-1, dkf-2, gar-2, H10E21.5, plx-2, trp-2,
ckr-2, apa-2, syg-1, lst-6, F28C1.3, F54G2.1, klc-2, sma-9, kin-1, unc-70, prhg-1, kvs-3, tax-6, lad-2, unc-44, egl-21, dyn-1, unc-36, wdfy-3, mfsd-6, lin-59, klp-4, zfp-1, max-1, T28D6.5,
rhgf-1, C29H12.6, zfh-2, ilcr-1, rbc-1, lin-14, jph-1, gbb-1, glb-25, syd-1, nlr-1, dgk-3, gpcp-1, pitp-1, fmil-1, ZC581.9, jip-1, gap-1, T28D6.4, camt-1, cfi-1, glc-3, B0198.3, unc-7, cla-1,
cpna-5, nhr-6, rbf-1, egl-10, mapk-15, nrsn-1, plc-1, ctbp-1, lgc-39, mca-3, rgs-6, pdfr-1, mpz-1, pkc-1, M03C11.1, ptp-3, nrx-1, egl-19, unc-10, olrn-1, unc-80, cdka-1, slo-1, nep-21, spc-1,
dnbp-1, T04C9.1, grk-2, bam-2, M02E1.1, C03H5.6, rpm-1, ida-1, F28E10.1, VM106R.1, unc-104, mgl-2, tba-5, F19C6.3, ubc-17, inx-1, unc-16, daf-5, madd-4, kin-2, dop-2, shl-1, unc-103, trk-1, lev-10,
seb-3, hda-4, frm-3, unc-73, kcc-2, cha-1, unc-9, sipa-1, gpa-7, marc-5, nep-11, rig-3, cdh-1, sul-2, clh-2, dmsr-8, Y54G2A.26, pde-1, unc-31, K05F1.6, ncx-4, mig-39, mgl-3, magi-1, tom-1
